GO term: peptidyl-serine dephosphorylation
Species: Arabidopsis thaliana
Database: Gene Ontology annotations
Description: The removal of phosphoric residues from peptidyl-O-phospho-L-serine to form peptidyl-serine.
Identifier: GO:0070262
Parent terms: is a protein dephosphorylation
Aspect: biological process
Evidence codes: IDA direct assay

Shown not to apply (1):
- AT3G09970 (Calcineurin-like metallo-phosphoesterase superfamily protein): involved in, IDA PMID:26742850
